# Down regulated gene from COVID-19 infected bronchoalveolar lavage from patients

Organism: Homo sapiens
Source: Enrichr library COVID-19 Related Gene Sets 2021
Set type: gene sets from coronavirus studies: infection signatures, host interactors and screen hits
Resource: https://maayanlab.cloud/covid19/

Genes (370):
A2M, AARS1, AATF, ABCC3, ABCG1, ABHD12, ABHD16A, ABHD2, ABHD5, ABRACL, ACAA1, ACAA2, ACADM, ACADVL, ACAT1, ACE, ACKR3, ACO2, ACOT1, ACOT2, ACOT7, ACP1, ACP5, ACTB, ACTG1,
ACTN4, ACTR1A, ACTR2, ACTR3, ADA2, ADAM10, ADAM17, ADGRE5, ADH5, ADIPOR1, ADPGK, ADPRS, ADSS2, ADTRP, AGPAT2, AGTRAP, AHNAK, AHSA1, AIDA, AIF1, AIP, AKIRIN1, AKIRIN2, AKR1A1, AKR1B1,
AKR1C3, AKT1, ALAD, ALAS1, ALCAM, ALDH1A1, ALDH2, ALDH3A2, ALDH3B1, ALDH9A1, ALDOA, ALKBH5, ALOX5, ALOX5AP, AMD1, AMFR, AMIGO2, ANAPC13, ANAPC5, ANOS1, ANP32A, ANP32B, ANPEP, ANXA1, ANXA11,
ANXA2, ANXA4, ANXA5, AOC3, AP1B1, AP2M1, AP2S1, AP3B1, APBB1IP, APEX1, APH1A, APIP, APLP2, APMAP, APOBR, APOC1, APOC2, APOE, APOL1, APOL4, APOL6, APRT, AQP3, AQP9, ARAP1,
ARF1, ARF3, ARF4, ARF5, ARF6, ARFGAP3, ARGLU1, ARHGAP18, ARHGAP30, ARHGDIA, ARHGDIB, ARL2, ARL2BP, ARL6IP1, ARL6IP4, ARL6IP5, ARL8A, ARL8B, ARPC1A, ARPC1B, ARPC2, ARPC3, ARPC4, ARPC5, ARRDC4,
ASAH1, ATF4, ATF6B, ATG3, ATIC, ATOX1, ATP1A1, ATP1B1, ATP1B3, ATP2A2, ATP5F1A, ATP5F1B, ATP5F1C, ATP5F1E, ATP5IF1, ATP5MC1, ATP5MC2, ATP5MC3, ATP5ME, ATP5MF, ATP5MG, ATP5PB, ATP5PD, ATP5PF, ATP5PO,
ATP6AP1, ATP6AP2, ATP6V0B, ATP6V0C, ATP6V0D1, ATP6V0E1, ATP6V1A, ATP6V1B2, ATP6V1D, ATP6V1E1, ATP6V1F, ATP6V1G1, ATP6V1H, ATRAID, AUP1, AURKAIP1, AVPI1, AXL, B2M, B3GNT2, B3GNT5, B3GNT7, B4GALT1, BABAM1, BACH1,
BAK1, BANF1, BAX, BCAP31, BCAS2, BCL2A1, BECN1, BEX4, BHLHE40, BHLHE41, BIN2, BLCAP, BLOC1S1, BLOC1S2, BLVRA, BLVRB, BNIP2, BNIP3L, BOLA2B, BRD2, BRI3, BRK1, BSG, BST1, BST2,
BTBD1, BTF3, BTG1, BTG2, BTK, BUB3, BUD31, BZW1, C1QA, C1QB, C1QBP, C1QC, C2, C3AR1, C5AR1, C8B, CA2, CAB39, CACYBP, CALCOCO1, CALCOCO2, CALM1, CALM2, CALM3, CALR,
CAPG, CAPN1, CAPN2, CAPNS1, CAPRIN1, CAPZA1, CAPZA2, CAPZB, CARD16, CASP1, CASP4, CAT, CBR1, CBX3, CCDC28A, CCDC47, CCL18, CCL24, CCL4, CCND3, CCNI, CCPG1, CCR1, CCRL2, CCT2,
CCT3, CCT4, CCT5, CCT6A, CCT7, CCT8, CCZ1B, CD101, CD14, CD151, CD163, CD164, CD274, CD300C, CD302, CD33, CD37, CD4, CD44, CD52, CD53, CD55, CD58, CD59, CD63,
CD68, CD74, CD81, CD83, CD86, CD9, CD99, CDC123, CDC26, CDC37, CDC42, CDC42BPB, CDC42EP3, CDC42SE1, CDIPT, CDK4, CDK5RAP3, CDK9, CEBPA, CEBPB, CERS2, CES1, CETN2, CFD, CFDP1,
CFL1, CGGBP1, CHCHD1, CHCHD10, CHCHD2, CHKB, CHMP1A, CHMP1B, CHMP2A, CHMP2B, CHMP3, CHMP4A, CHMP4B, CHMP5, CHP1, CHURC1, CIAO1, CIAO2A, CIAO2B, CIB1, CIRBP, CISH, CITED2, CKLF, CKS1B,
CLCN7, CLDN7, CLEC12A, CLEC4A, CLEC7A, CLIC1, CLIC4, CLN3, CLN6, CLNS1A, CLPTM1, CLTA, CLTC, CMAS, CMIP, CMPK1, CMTM3, CMTM6, CMTM7, CNBP, CNDP2, CNN2, CNPPD1, CNPY2, CNPY3,
COA3, COA4, COLEC12, COLGALT1, COMMD1, COMMD3, COMMD6, COMT, COPA, COPB1, COPB2, COPE, COPG1, COPRS, COPS5, COPS6, COPS9, COQ2, DCPH1, VMA22
